Organism: Gallus gallus
Source: Gene Ontology annotations
Aspect: biological process
Evidence codes: IEA electronic annotation

Genes annotated directly (3):
- AFAP1L2 (actin filament associated protein 1 like 2): involved in, IEA
- CD47 (CD47 molecule): involved in, IEA
- MAPKAPK2 (MAPK activated protein kinase 2): involved in, IEA

Further genes annotated to more specific terms (45):
- A0A8V0XI19
- AKIRIN2 (akirin 2)
- APP (amyloid beta precursor protein)
- ARHGEF2 (Rho/Rac guanine nucleotide exchange factor 2)
- ARID5A (AT rich interactive domain 5A (MRF1-like))
- C1orf106 (C1orf106 homolog)
- C1QTNF3 (C1q and TNF related 3)
- C1QTNF4 (C1q and TNF related 4)
- CARD9 (caspase recruitment domain family member 9)
- CD74 (CD74 molecule)
- CYBA (cytochrome b-245 alpha chain)
- EREG (epiregulin)
- FOXJ1 (forkhead box J1)
- GAS6 (growth arrest specific 6)
- GHRL (ghrelin/obestatin prepropeptide)
- GHSR (growth hormone secretagogue receptor)
- HSPD1 (heat shock protein family D (Hsp60) member 1)
- HYAL2 (hyaluronidase 2)
- IFIH1 (interferon induced with helicase C domain 1)
- IL10 (interleukin 10)
- IL17RA (interleukin 17 receptor A)
- IL17RC (interleukin 17 receptor C)
- IL1RAP (interleukin 1 receptor accessory protein)
- IL6R (interleukin 6 receptor)
- INFG (interferon gamma)
- ISL1 (ISL LIM homeobox 1)
- LAPTM5 (lysosomal protein transmembrane 5)
- LEP (leptin)
- LOC107051449 (beta-arrestin-1)
- MAPK13 (mitogen-activated protein kinase 13)
- NCKAP1L (NCK associated protein 1 like)
- NLRC3 (NLR family CARD domain containing 3)
- NOS2 (nitric oxide synthase 2)
- PTPN22 (protein tyrosine phosphatase non-receptor type 22)
- PTPN6 (protein tyrosine phosphatase non-receptor type 6)
- SELENOK (selenoprotein K)
- SETD4 (SET domain containing 4)
- SYT11 (synaptotagmin 11)
- TIRAP (TIR domain containing adaptor protein)
- TLR3 (toll like receptor 3)
- TLR4 (toll like receptor 4)
- TNFAIP3 (TNF alpha induced protein 3)
- TRPV4 (transient receptor potential cation channel subfamily V member 4)
- TWIST1 (twist family bHLH transcription factor 1)
- ZC3H12A (zinc finger CCCH-type containing 12A)

GO term: regulation of interleukin-6 production
Any process that modulates the frequency, rate, or extent of interleukin-6 production.
Identifier: GO:0032675
Synonyms: regulation of IL-6 production
Parent terms: is a regulation of cytokine production
Regulates: regulates interleukin-6 production
Child terms with annotated genes: negative regulation of interleukin-6 production (15); positive regulation of interleukin-6 production (31)
